Organism: Homo sapiens
Source: Harmonizome dataset GO Biological Process Annotations 2025
Set type: biological process
Association: gene-biological process associations from curated gene annotations
Measurement: association by literature curation

Genes (10):
CYP2C18 CYP2C19 CYP2C8 CYP2C9 CYP2J2 CYP2R1 CYP2U1 CYP2W1 FMO1 FMO4

Set: organic acid metabolic process
The chemical reactions and pathways involving organic acids, any acidic compound containing carbon in covalent linkage. (Gene Ontology, GO_0006082)
Link: http://amigo.geneontology.org/amigo/term/GO:0006082
